# glucocorticoid signaling pathway

Organism: Homo sapiens
Source: Rat Genome Database Pathway Ontology annotations
Evidence codes: IDA direct assay; ISO sequence orthology

Glucocorticoids, C21-steroid hormones, initiate signaling by binding to their specific nuclear receptor to regulate metabolism, development and immune response. The major glucocorticoid is cortisol.

Genes annotated directly (2):
- SGK1 (serum/glucocorticoid regulated kinase 1): ISO PMID:16982696
- NCOA6 (nuclear receptor coactivator 6): IDA PMID:10866662

Further genes annotated to more specific terms (20):
- MED14 (mediator complex subunit 14)
- HSP90AB1 (heat shock protein 90 alpha family class B member 1)
- STIP1 (stress induced phosphoprotein 1)
- NCOA3 (nuclear receptor coactivator 3)
- HSPA4 (heat shock protein family A (Hsp70) member 4)
- FKBP5 (FKBP prolyl isomerase 5)
- KAT2B (lysine acetyltransferase 2B)
- NR3C1 (nuclear receptor subfamily 3 group C member 1)
- PTGES3 (prostaglandin E synthase 3)
- MED1 (mediator complex subunit 1)
- FKBP4 (FKBP prolyl isomerase 4)
- NCOA1 (nuclear receptor coactivator 1)
- DNAJA2 (DnaJ heat shock protein family (Hsp40) member A2)
- NCOR2 (nuclear receptor corepressor 2)
- NCOR1 (nuclear receptor corepressor 1)
- SMARCA4 (SWI/SNF related BAF chromatin remodeling complex subunit ATPase 4)
- EP300 (EP300 lysine acetyltransferase)
- CREBBP (CREB binding lysine acetyltransferase)
- NCOA2 (nuclear receptor coactivator 2)
- HSP90AA1 (heat shock protein 90 alpha family class A member 1)

Identifier: PW:0000782
Parent terms: is a corticosteroid signaling pathway
Child terms with annotated genes: cortisol signaling pathway (20)
